# synaptobrevin 2-SNAP-25-syntaxin-1a-complexin II complex (GO:0070033)

Organism: Mus musculus
Source: miEAA, GO Annotations indirect mature

microRNAs (22):
mmu-miR-7b-5p, mmu-miR-425-5p, mmu-miR-24-3p, mmu-miR-34c-5p, mmu-miR-466d-5p, mmu-miR-297a-5p, mmu-miR-26a-5p, mmu-miR-466k, mmu-miR-207, mmu-miR-466l-5p, mmu-miR-34b-5p, mmu-miR-9-5p, mmu-miR-297c-5p, mmu-miR-149-5p, mmu-miR-19b-3p, mmu-miR-320-3p, mmu-miR-362-5p, mmu-miR-297b-5p, mmu-miR-466i-5p, mmu-miR-1903, mmu-miR-136-5p, mmu-miR-19a-3p
